# NCIH1355 LUNG

Organism: Homo sapiens
Source: Enrichr library Cancer Cell Line Encyclopedia
Set type: genes highly expressed in a cancer cell line relative to other lines
Resource: https://portals.broadinstitute.org/ccle/home

Genes (104):
ADCY10, ADGRG2, ADGRG7, AKAP5, ALDH3A1, AMDHD1, ARRDC2, BCO2, BHLHE23, BMP6, C5AR2, CARD14, CASC15, CCL26, CCN5, CDC14C, CFAP53, CHST9, CNFN, CORO6, CPS1, CPS1-IT1, CRB1, CSF2RA, CSTL1,
CT83, CYP24A1, CYP2C18, CYP4F11, CYP4F2, DEFB1, DIO3, DRC10, EDAR, EID3, FAM186A, FGA, FGL1, FILIP1, FREM3, GPR37, H2BC1, ICMT-DT, IGFBP1, IGSF11-AS1, INSL4, IQCN, KCNK15, KIAA0319, KRTAP3-1,
KRTAP4-1, KRTAP9-9, LGSN, LOC100292680, LOC100505572, LOC100505592, LOC100506088, LOC100506172, LOC100506272, LOC100506504, LOC100506847, LOC100506870, LOC100507653, LOC285084, LOC285740, LOC731223, MDN1, NPR1, NR4A1, NSAP11, OLAH, OR1F2P, OR6A2, OSGIN2, PALMD,
PCDHAC1, PCDHB13, PCDHB3, PCDHB7, PDE4D, PDGFRL, PIERCE2, PPBP, PSG4, PTP4A1, RAB3C, RSPO3, RYR1, SCGB1C1, SEC14L4, SIX5, SNORC, STATH, TBX18, TERB2, TLL1, TSACC, TWIST2, URB1, URB1-DT,
XK, ZCRB1, ZNF229, ZSWIM2
